# antennal lobe glomerulus VA4

Organism: Drosophila melanogaster
Source: FlyBase phenotype annotations (phenotypic class, or the anatomical structure affected)

Ventro-anterior glomerulus of the adult antennal lobe. It lies ventrolateral to glomerulus VA3 and medial to glomerulus VL1.

Genes whose perturbation gives this phenotype (1):
- mam (mastermind): mam<k1514> PMID:17220884

Identifier: FBbt:00003944
Synonyms: antennal glomerulus VA4
Parent terms: is a adult olfactory antennal lobe glomerulus
